Adrenergic receptor alpha-1A (ADRA1A)
Therapeutic Target Database, successful target

Gene: ADRA1A
Synonyms: Alpha-adrenergic receptor 1c; Alpha-1C adrenergic receptor; Alpha-1A adrenoreceptor; Alpha-1A adrenoceptor; Alpha-1A adrenergic receptor; Alpha adrenergic receptor 1c; Alpha 1A-adrenoreceptor; Alpha 1A-adrenoceptor; ADRA1C
Class: GPCR rhodopsin
Function: Its effect is mediated by G(q) and G(11) proteins. Nuclear ADRA1A-ADRA1B heterooligomers regulate phenylephrine(PE)-stimulated ERK signaling in cardiac myocytes. This alpha-adrenergic receptor mediates its action by association with G proteins that activate a phosphatidylinositol-calcium second messenger system.

Drugs by highest clinical status
Approved: NAFTOPIDIL (inhibitor); Tamsulosin (modulator); Xatral (antagonist); SILODOSIN (inhibitor)
Phase 3: Besipirdine (antagonist); Dutasteride + tamsulosin (antagonist)
Phase 2: MEDETOMIDINE (inhibitor)
Patented: PMID30124346-Compound-LDT66; PMID30124346-Compound-LDT8 (antagonist)
Discontinued in Phase 3: Sunepitron (inhibitor); TIOSPIRONE (inhibitor)
Discontinued in Phase 2: L-771688 (inhibitor); RBx-2258 (antagonist); Taprizosin (antagonist); REC-15-2739 (inhibitor); SOU-001 (modulator); MAZAPERTINE (inhibitor)
Discontinued in Phase 1: SDZ-NVI-085 (antagonist); RS-100975 (antagonist)
Preclinical: CM-2236 (agonist)
Terminated: SNAP-6201 (inhibitor); KRG-3332 (antagonist); A-131701 (inhibitor); L-757464 (antagonist); A-204176 (agonist); AGN-193080 (inhibitor); SK&F-104856 (inhibitor); ABANOQUIL (inhibitor); Siramesine (inhibitor); BMY-7378 (inhibitor); NIGULDIPINE (inhibitor); SK&F-104078 (inhibitor); WB-4101 (inhibitor); SNAP-5089 (inhibitor)
Investigative: REC2615 (antagonist); SNAP-5036 (inhibitor); L-765314 (inhibitor); A-315456 (inhibitor); SNAP-7915 (inhibitor); RWJ-68141 (inhibitor); RS-100329 (inhibitor); RS-513815 (inhibitor); (-)-SNAP-5399 (inhibitor); Ro-11-04253 (inhibitor); GG-818 (antagonist); 4-(4-chlorobenzyl)-2-methylphthalazin-1(2H)-one (inhibitor); SNAP-94847 (inhibitor); 8-Piperazin-1-yl-imidazo[1,2-a]pyrazine (inhibitor); A-123189 (inhibitor); 4-benzyl-2-methylphthalazin-1(2H)-one (inhibitor); 4-(4-chlorobenzyl)-2-allylphthalazin-1(2H)-one (inhibitor); 2-(4-tert-Butyl-phenyl)-4,5-dihydro-1H-imidazole (inhibitor); 4-(4-chlorobenzyl)phthalazin-1(2H)-one (inhibitor); A-119637 (inhibitor); 5-Bromo-8-piperazin-1-yl-imidazo[1,2-a]pyrazine (inhibitor); RWJ-38063 (inhibitor); N-(5-Bromo-quinoxalin-6-yl)-guanidine (inhibitor); 4-(4-Isopropyl-morpholin-2-yl)-benzene-1,2-diol (inhibitor); SK&F-86466 (inhibitor); SK&F-106686 (inhibitor); 4-(1-Naphthalen-1-yl-vinyl)-1H-imidazole (inhibitor); RWJ-69736 (inhibitor); 4-(2,3-Dihydro-1H-phenalen-1-yl)-1H-imidazole (inhibitor); Imidazolidin-2-ylidene-o-tolyl-amine (inhibitor); LEVONORDEFRIN (inhibitor); 4-((Z)-1-Naphthalen-1-yl-propenyl)-1H-imidazole (inhibitor); SK&F-105854 (inhibitor); AGN-192172 (inhibitor); Imidazolidin-2-ylidene-quinoxalin-6-yl-amine (inhibitor); 1-(2-Chloro-phenyl)-piperazine (inhibitor); RWJ-68157 (inhibitor); 4-((E)-1-Naphthalen-1-yl-propenyl)-1H-imidazole (inhibitor); 4-Morpholin-2-yl-benzene-1,2-diol (inhibitor); 4-(3-Hydroxy-piperidin-3-yl)-benzene-1,2-diol (inhibitor); 4-(1-Naphthalen-1-yl-propyl)-1H-imidazole (inhibitor); SNAP-8719 (inhibitor); 1',2',3',6'-Tetrahydro-[2,4']bipyridinyl (inhibitor); CORYNANTHEINE (inhibitor); 1-(3-Fluoro-pyridin-2-yl)-4-methyl-piperazine (inhibitor); FLUANISONE (inhibitor); (2-Bromo-phenyl)-(1H-imidazol-2-yl)-amine (inhibitor); UH-301 (inhibitor); 1-(pyridin-2-yl)piperazine (inhibitor); (2,6-Dichloro-phenyl)-(1H-imidazol-2-yl)-amine (inhibitor); 2-Pyridin-4-yl-1,2,3,4-tetrahydro-isoquinoline (inhibitor); 4-Benzo[b]thiophen-4-yl-1H-imidazole (inhibitor); 4-(3,4-Dihydro-1H-isoquinolin-2-yl)-quinoline (inhibitor); [3H]RX821002 (inhibitor); 4-(4-Methyl-indan-1-yl)-1H-imidazole (inhibitor); 4-(1-Naphthalen-1-yl-ethyl)-1H-imidazole (inhibitor); OCTOCLOTHEPIN (inhibitor); 1-(2-Methoxy-phenyl)-piperazine (inhibitor); [3H]spiperone (inhibitor); Beta-methoxyamphetamine (agonist)
Investigative: R-226161 (inhibitor); ISOCLOZAPINE (inhibitor); (+/-)-nantenine (inhibitor); 4-(4-butylpiperidin-1-yl)-1-o-tolylbutan-1-one (inhibitor)
